# positive regulation of calcineurin-NFAT signaling cascade

Organism: Drosophila melanogaster
Source: Gene Ontology annotations
Aspect: biological process
Evidence codes: IMP mutant phenotype

Any process that activates or increases the frequency, rate or extent of signaling via the calcineurin-NFAT signaling cascade.

Genes annotated directly (1):
- Orai (orai): involved in, IMP PMID:16582901

Identifier: GO:0070886
Synonyms: positive regulation of calcineurin-NFAT signalling cascade; up regulation of calcineurin-NFAT signaling cascade; up-regulation of calcineurin-NFAT signaling cascade; upregulation of calcineurin-NFAT signaling cascade
Parent terms: is a regulation of calcineurin-NFAT signaling cascade; is a positive regulation of calcineurin-mediated signaling
Regulates: positively regulates calcineurin-NFAT signaling cascade
